Organism: Caenorhabditis elegans
Source: Alliance of Genome Resources curated wild-type expression

Genes expressed here (2):
- elt-6 (Transcription factor elt-6): (Nematoda Life Stage, in situ reporter) PMID:11532911
- egl-18 (Putative transcription factor egl-18): (Nematoda Life Stage, in situ reporter) PMID:11532911

Structure: MSpaapaap
embryonic cell
Identifier: WBbt:0006692
Parent terms: is a apoptotic cell; is a embryonic cell
